# pharynx unattached WBPhenotype:0001748

Organism: Caenorhabditis elegans
Source: WormEnrichr library RNAi Phenotypes WormBase 2018
Set type: genes associated with a phenotype

Genes (26):
- hut-1 (UAA transporter)
- efl-1 (E2F/DP family winged-helix DNA-binding domain-containing protein)
- Y65B4BL.6 ((Na+)-NQR maturation NqrM)
- wht-2 (ABC transporter domain-containing protein)
- pop-1 (Protein pop-1)
- ssl-1 (Helicase ssl-1)
- ascc-1 (K Homology domain-containing protein)
- eif-2alpha (Eukaryotic translation initiation factor 2 subunit 1)
- let-418 (Protein let-418)
- Y48G8AL.15 (nucleoside-diphosphate kinase)
- ubc-18 (Ubiquitin-conjugating enzyme E2 ubc-18)
- egl-18 (Putative transcription factor egl-18)
- ztf-2 (Zinc finger protein ztf-2)
- pqn-83 (CX domain-containing protein)
- sptl-1 (Serine palmitoyltransferase 1)
- tam-1 (RING-type domain-containing protein)
- eif-4A3 (RNA helicase)
- set-23 (putative histone-lysine N-methyltransferase set-23)
- lin-37 (uncharacterized protein)
- mys-1 (Histone acetyltransferase Tip60 homolog)
- pha-4 (Defective pharyngeal development protein 4)
- lin-35 (Retinoblastoma-like protein homolog lin-35)
- htz-1 (Histone H2A.V)
- lin-53 (putative histone-binding protein lin-53)
- lin-36 (Protein lin-36)
- hda-1 (Histone deacetylase 1)
